Organism: Danio rerio
Source: FishEnrichr library GO Molecular Function 2018
Set type: genes annotated to a Gene Ontology molecular function

Genes (18):
- crcp (CGRP receptor component)
- polr1c (RNA polymerase I and III subunit C)
- polr1d (RNA polymerase I and III subunit D)
- polr2ea (RNA polymerase II, I and III subunit E, a)
- polr2eb (RNA polymerase II, I and III subunit E, b)
- polr2f (RNA polymerase II, I and III subunit F)
- polr2h (RNA polymerase II, I and III subunit H)
- polr2k (RNA polymerase II, I and III subunit K)
- polr2l (RNA polymerase II, I and III subunit L)
- polr3a (polymerase (RNA) III (DNA directed) polypeptide A)
- polr3b (polymerase (RNA) III (DNA directed) polypeptide B)
- polr3c (polymerase (RNA) III (DNA directed) polypeptide C)
- polr3d (polymerase (RNA) III (DNA directed) polypeptide D)
- polr3e (polymerase (RNA) III (DNA directed) polypeptide E)
- polr3f (polymerase (RNA) III (DNA directed) polypeptide F)
- polr3h (polymerase (RNA) III (DNA directed) polypeptide H)
- polr3k (polymerase (RNA) III (DNA directed) polypeptide K)
- zgc:171971 (zgc:171971)

Gene set: RNA polymerase III activity (GO:0001056)
